CPNE7 (Homo sapiens): relations recorded in curated interaction databases

CPNE7 interacts with ADAMTSL4 (IntAct/BioGRID) [PMID 25416956, 32296183]; ASPDH (BioGRID) [PMID 33961781]; BAHCC1 (IntAct/BioGRID) [PMID 28514442, 33961781]; BRD1 (BioGRID) [PMID 33961781]; CALCOCO2 (IntAct/BioGRID/HPRD) [PMID 16189514, 32296183]; CAND1 (IntAct/BioGRID) [PMID 21145461]; CDCA4 (IntAct/BioGRID) [PMID 28514442, 33961781]; CDK20 (BioGRID) [PMID 33961781]; CEP250 (BioGRID) [PMID 23443559]; CEP57 (BioGRID) [PMID 23443559]; CHMP4A (BioGRID) [PMID 33961781]; COPS5 (IntAct/BioGRID) [PMID 21145461]; CPNE4 (BioGRID) [PMID 33961781]; CRAMP1 (BioGRID) [PMID 33961781]; CSAG2 (IntAct) [PMID 32761762]; CSAG3 (IntAct) [PMID 32761762]; CSNK2B (IntAct/BioGRID) [PMID 21900206]; CUL3 (IntAct/BioGRID) [PMID 21145461]; DDIT4L (IntAct/BioGRID) [PMID 32296183]; DOCK8 (IntAct/BioGRID) [PMID 28514442, 33961781]; DUSP21 (IntAct/BioGRID) [PMID 32296183]; EBF3 (IntAct/BioGRID) [PMID 28514442, 33961781]; EFHC2 (IntAct/BioGRID) [PMID 32296183]; FOXF2 (BioGRID) [PMID 33961781]; GEMIN8 (IntAct/BioGRID) [PMID 28514442, 33961781].
CPNE7 interacts with GPX7 (IntAct/BioGRID) [PMID 32296183]; GSTO1 (BioGRID) [PMID 33961781]; HEXIM1 (BioGRID) [PMID 29845934]; HNRNPL (BioGRID) [PMID 28611215]; IKZF3 (IntAct) [PMID 32296183]; KIF16B (BioGRID) [PMID 33961781]; KLHL14 (BioGRID) [PMID 33961781]; KRT75 (IntAct/BioGRID) [PMID 32296183]; LHX3 (IntAct/BioGRID) [PMID 32296183]; MAGIX (BioGRID) [PMID 33961781]; MCM2 (BioGRID) [PMID 25963833]; MEOX2 (BioGRID) [PMID 32296183]; METTL2A (IntAct/BioGRID) [PMID 28514442, 33961781]; MS4A7 (IntAct/BioGRID) [PMID 28514442, 33961781]; MTRES1 (IntAct/BioGRID) [PMID 28514442, 33961781]; NECAB1 (IntAct/BioGRID) [PMID 32296183]; OPALIN (BioGRID) [PMID 33961781]; OTP (IntAct/BioGRID) [PMID 32296183]; OTUB1 (IntAct/BioGRID) [PMID 19615732]; PBX4 (IntAct/BioGRID) [PMID 32296183]; PICK1 (IntAct/BioGRID) [PMID 32296183]; PKLR (IntAct/BioGRID) [PMID 32296183]; PLEKHG7 (BioGRID) [PMID 33961781]; RAF1 (BioGRID) [PMID 36244648]; REL (IntAct/BioGRID) [PMID 32296183].
CPNE7 interacts with RNF19B (IntAct/BioGRID) [PMID 28514442, 33961781]; RPS27A (IntAct/BioGRID) [PMID 28514442, 33961781]; SAXO1 (IntAct/BioGRID) [PMID 32296183]; SETD2 (IntAct/BioGRID) [PMID 28514442]; SPDL1 (BioGRID) [PMID 30258100]; SUPT5H (IntAct/BioGRID) [PMID 28514442]; SURF6 (BioGRID) [PMID 33961781]; TEPSIN (IntAct/BioGRID) [PMID 32296183]; THAP4 (BioGRID) [PMID 33961781]; TP53 (BioGRID) [PMID 23443559]; TRIM23 (IntAct/BioGRID) [PMID 32296183]; TRIM27 (IntAct/BioGRID) [PMID 32296183]; TRIM37 (BioGRID) [PMID 33194618]; TUBGCP3 (BioGRID) [PMID 23443559]; UBTF (IntAct/BioGRID) [PMID 28514442, 33961781]; USP53 (IntAct/BioGRID) [PMID 19615732]; UVRAG (IntAct) [PMID 20562859]; VWA2 (BioGRID) [PMID 33961781]; WASF3 (BioGRID) [PMID 33961781]; ZDHHC19 (IntAct/BioGRID) [PMID 28514442]; ZFP90 (IntAct/BioGRID) [PMID 32296183]; ZMIZ2 (IntAct/BioGRID) [PMID 32296183]; ZNF18 (IntAct/BioGRID) [PMID 32296183]; ZNF474 (IntAct/BioGRID) [PMID 32296183]; ZNF572 (IntAct/BioGRID) [PMID 32296183].
CPNE7 interacts with ZNF655 (IntAct/BioGRID) [PMID 32296183]; ZNF774 (IntAct/BioGRID) [PMID 32296183]; ZRANB1 (IntAct/BioGRID) [PMID 32296183].